Organism: Saccharomyces cerevisiae
Source: YeastEnrichr library GO Molecular Function 2018
Set type: genes annotated to a Gene Ontology molecular function

Genes (56):
BCS1 COG3 COX18 CRM1 CSE1 KAP104 KAP114 KAP120 KAP122 KAP123 KAP95 MDJ2 MTR10 MTR2 NMD5 NTF2 OXA1 PAM18 PEP8 PSE1 SAM50 SBH1 SEC61 SEC62 SEC63
SEC66 SEC72 SRP1 SSH1 SSS1 SXM1 TIM10 TIM12 TIM13 TIM17 TIM18 TIM22 TIM23 TIM50 TIM54 TIM8 TIM9 TOM20 TOM22 TOM40 TOM5 TOM6 TOM7 TOM70 TOM71
USO1 VPS17 VPS29 VPS35 VPS5 WSC4

Gene set: protein transporter activity (GO:0008565)
